PMC5713154 F4
Homo sapiens, Enrichr library PFOCR Pathways 2023

Study: PMC5713154
Set type: genes read from a pathway figure of a published paper
Resource: https://pfocr.wikipathways.org/

Genes (9):
ACE, ACE2, CPA3, CTSA, MAS1, MME, MTOR, PDK1, PIKFYVE
